Conus frigidus: curated Gene Ontology annotations
Source: UniProt-GOA
Evidence codes: EXP inferred from experiment

extracellular region (cellular component, GO:0005576)
- A0A1P8NVT3 (Contryphan-Fr1): located in, EXP PMID:28152596
- P0DPQ2 (Contryphan-Fr2): located in, EXP PMID:28152596
- A0A2D1P890 (Conotoxin Fr3.1): located in, EXP PMID:29947227
